Dyschezia
Homo sapiens, Enrichr library DisGeNET

Set type: genes associated with a disease
Resource: https://www.disgenet.org

Genes (177):
MT-TK, CASR, UNC80, CDKL5, PMS1, POGZ, POU1F1, TRHR, SLC12A1, SALL1, MT-TL1, SMPD1, DACT1, EP300, FLI1, HNRNPH2, PIK3CA, NRTN, MBD5, ASCL1, BAZ1B, PMS2, MLH1, TCF4, SLC6A8,
TG, FOXG1, CSNK2A1, GABRA3, UFD1, ALPL, KCNAB2, SCN11A, MAGEL2, KCNJ1, SNCAIP, MT-TE, VANGL1, DUOX2, SCN10A, DEAF1, MSH6, LHX4, TRH, RFC2, BCL10, FOXE1, EPCAM, PPOX, IGH,
COL7A1, AQP2, CHST14, DDOST, SOX10, VPS11, MLH3, SLC5A5, BIRC3, GABRD, ECE1, PPM1D, RAI1, PHOX2B, PROP1, MALT1, GCG, SEC24C, TGFBR2, TBL2, UBE3A, CLIP2, PCCA, AVPR2, SEMA3D,
IQSEC2, LIMK1, SCN9A, GJC2, PDGFRA, KIT, ARVCF, TPO, POLG, TNFRSF1A, MDH2, MED12, SDHA, BRCA1, CACNA1S, PRNP, LMNB1, EDNRB, GTF2I, SDHC, EDN3, THRB, TSHR, TH, GPBAR1,
TSHB, NALCN, NR4A2, CAMTA1, DDC, TYMP, SRCAP, RERE, CHRM3, BRAF, SKI, PRDM16, HESX1, SCNN1B, NKX2-1, KRAS, PEX16, COMT, HPSE2, CAVIN1, MEFV, ATRX, OPRM1, LRIG2, NKX2-5,
NRXN1, CPOX, GTF2IRD1, HIVEP2, CTNS, PON1, PAX8, CREBBP, RREB1, PCCB, BDNF, ALAD, SLC26A4, ELP1, HIRA, OCRL, DES, MECP2, TTR, KCNJ18, TNXB, FOXP1, EXT2, ELN, DHCR7,
MMP1, TBX1, SDHB, MSH2, GDNF, FLNA, LHX3, IYD, FAN1, GP1BB, HNRNPK, SCNN1G, SIX3, SEMA3C, POMC, TBCD, THRA, PACS1, UBE3B, DUOXA2, HMBS, FLII, RET, SLC6A3, IGHMBP2,
JMJD1C, MLXIPL
